ARG1
Homo sapiens, Enrichr library BioPlex 2017

Set type: proteins that physically interact with the named protein or belong to its complex
Resource: http://bioplex.hms.harvard.edu/

Genes (10):
CCDC51, EHF, MCL1, ZIC1, FCF1, CFAP298, ARG2, SPICE1, GPR18, NPPA
